microRNA set: BSCL2
Species: Homo sapiens
Database: miEAA, NPInter mature

microRNAs (18):
- hsa-miR-3064-3p
- hsa-miR-423-5p
- hsa-miR-214-3p
- hsa-miR-650
- hsa-miR-2278
- hsa-miR-761
- hsa-miR-361-3p
- hsa-miR-486-3p
- hsa-miR-558
- hsa-miR-22-3p
- hsa-miR-2861
- hsa-miR-3151-5p
- hsa-miR-708-3p
- hsa-miR-298
- hsa-miR-873-5p
- hsa-miR-589-3p
- hsa-miR-194-3p
- hsa-miR-1268a
